# macroglobulin

Organism: Homo sapiens
Source: Harmonizome dataset GeneRIF Biological Term Annotations
Set type: biological term
Association: gene-biological term associations from literature-supported statements describing functions of genes
Measurement: association by literature curation

Genes (7):
- C3 (complement C3)
- LGALS3 (galectin 3)
- IGFBP2 (insulin like growth factor binding protein 2)
- CFB (complement factor B)
- A2M (alpha-2-macroglobulin)
- LRP1 (LDL receptor related protein 1)
- FGF2 (fibroblast growth factor 2)
